# amelogenesis imperfecta hypomaturation type 2A5

Organism: Danio rerio
Source: Alliance of Genome Resources disease annotations
Evidence codes: IEA electronic annotation

An amelogenesis imperfecta that has material basis in homozygous mutation in the SLC24A4 gene on chromosome 14q32.

Associated genes (2):
- slc24a4b (solute carrier family 24 member 4b): implicated via orthology, IEA based on SLC24A4 (Hsa)
- slc24a4a (solute carrier family 24 member 4a): implicated via orthology, IEA based on SLC24A4 (Hsa)

Identifier: DOID:0110063
Synonyms: AI2A5; amelogenesis imperfecta, hypomaturation type, IIA5; amelogenesis imperfecta type IIA5; SLC24A4-RELATED DISORDER
Parent terms: is a autosomal recessive disease; is a Amelogenesis Imperfecta Hypomaturation Type
